Organism: Homo sapiens
Source: Harmonizome dataset PFOCR Pathway Figure Associations 2024
Set type: pathway
Association: protein-pathway associations extracted from figures in published literature
Measurement: association by literature curation

Genes (14):
- CASP8 (caspase 8)
- FADD (Fas associated via death domain)
- MIP (major intrinsic protein of lens fiber)
- MLKL (mixed lineage kinase domain like pseudokinase)
- MYD88 (MYD88 innate immune signal transduction adaptor)
- RIPK1 (receptor interacting serine/threonine kinase 1)
- RIPK3 (receptor interacting serine/threonine kinase 3)
- STAT1 (signal transducer and activator of transcription 1)
- STAT2 (signal transducer and activator of transcription 2)
- TLR3 (toll like receptor 3)
- TLR4 (toll like receptor 4)
- TNF (tumor necrosis factor)
- TRADD (TNFRSF1A associated via death domain)
- TRPM7 (transient receptor potential cation channel subfamily M member 7)

Gene set: PMC10473100__F1
Necroptosis and Alzheimer’s Disease: Pathogenic Mechanisms and Therapeutic Opportunities (Pathway Figure Optical Character Recognition, )
Study: PMC10473100
Link: https://pfocr.wikipathways.org/figures/PMC10473100__F1.html
